down basal PTP1B KO vs wt MEF (Mouse) [18515860]
Mus musculus, Enrichr library SILAC Phosphoproteomics

Study: PMID:18515860
Set type: proteins whose phosphorylation changes after a perturbation
Resource: http://amp.pharm.mssm.edu/lib/keacommandline.jsp

Genes (38):
- Abi1 (abl interactor 1)
- Axl (AXL receptor tyrosine kinase)
- Bcar1 (breast cancer anti-estrogen resistance 1)
- Cav1 (caveolin 1, caveolae protein)
- Cdk2 (cyclin dependent kinase 2)
- Ctnnd1 (catenin delta 1)
- Dyrk1c (dual-specificity tyrosine phosphorylation regulated kinase 1c)
- Efnb2 (ephrin B2)
- Egfr (epidermal growth factor receptor)
- Epha2 (Eph receptor A2)
- Epha4 (Eph receptor A4)
- Ephb2 (Eph receptor B2)
- Ephb3 (Eph receptor B3)
- Ephb4 (Eph receptor B4)
- Erbin (Erbb2 interacting protein)
- Gab1 (growth factor receptor bound protein 2-associated protein 1)
- Git1 (GIT ArfGAP 1)
- Ifitm2 (interferon induced transmembrane protein 2)
- Ifitm3 (interferon induced transmembrane protein 3)
- Inppl1 (inositol polyphosphate phosphatase-like 1)
- Kirrel1 (kirre like nephrin family adhesion molecule 1)
- Mapk14 (mitogen-activated protein kinase 14)
- Mapk3 (mitogen-activated protein kinase 3)
- Pard3 (par-3 family cell polarity regulator)
- Pdgfa (platelet derived growth factor, alpha)
- Peak1 (pseudopodium-enriched atypical kinase 1)
- Pkp4 (plakophilin 4)
- Ptk2 (PTK2 protein tyrosine kinase 2)
- Ptk2b (PTK2 protein tyrosine kinase 2 beta)
- Ptpn11 (protein tyrosine phosphatase, non-receptor type 11)
- Pxn (paxillin)
- Tns1 (tensin 1)
- Rin1 (Ras and Rab interactor 1)
- Shb (src homology 2 domain-containing transforming protein B)
- Slc38a2 (solute carrier family 38, member 2)
- Tjp2 (tight junction protein 2)
- Tns2 (tensin 2)
- Zdhhc8 (zinc finger, DHHC domain containing 8)
